Set: GOBP_NEURAL_RETINA_DEVELOPMENT
Species: Mus musculus
Database: MSigDB 2026.2.Mm, GO biological process
Description: neural retina development
Exact source: GO:0003407

Members (93):
- Vsx1 (visual system homeobox 1)
- Fos (Fos proto-oncogene, AP-1 transcription factor subunit)
- Ihh (Indian hedgehog)
- Mir124a-1 (microRNA 124a-1)
- Pou4f2 (POU domain, class 4, transcription factor 2)
- Cabp4 (calcium binding protein 4)
- Rs1 (retinoschisis (X-linked, juvenile) 1 (human))
- Large1 (LARGE xylosyl- and glucuronyltransferase 1)
- Crb2 (crumbs family member 2)
- Slc1a1 (solute carrier family 1 (neuronal/epithelial high affinity glutamate transporter, system Xag), member 1)
- Alms1 (ALMS1, centrosome and basal body associated)
- Slc17a8 (solute carrier family 17 (sodium-dependent inorganic phosphate cotransporter), member 8)
- Samd11 (sterile alpha motif domain containing 11)
- Rorb (RAR-related orphan receptor beta)
- Irx5 (Iroquois homeobox 5)
- Bhlhe23 (basic helix-loop-helix family, member e23)
- Ntrk2 (neurotrophic tyrosine kinase, receptor, type 2)
- Prcd (photoreceptor disc component)
- Hipk2 (homeodomain interacting protein kinase 2)
- Ahi1 (Abelson helper integration site 1)
- Nrl (neural retina leucine zipper gene)
- Smarcd3 (SWI/SNF related BAF chromatin remodeling complex subunit D3)
- Atp2b4 (ATPase, Ca++ transporting, plasma membrane 4)
- Fat3 (FAT atypical cadherin 3)
- Six3 (sine oculis-related homeobox 3)
- Tfap2b (transcription factor AP-2 beta)
- Sox9 (SRY (sex determining region Y)-box 9)
- Vsx2 (visual system homeobox 2)
- Dlx2 (distal-less homeobox 2)
- Tspan12 (tetraspanin 12)
- Gnat2 (G protein subunit alpha transducin 2)
- Sox8 (SRY (sex determining region Y)-box 8)
- Ikzf1 (IKAROS family zinc finger 1)
- Rom1 (rod outer segment membrane protein 1)
- Crb1 (crumbs family member 1, photoreceptor morphogenesis associated)
- Mir124a-2 (microRNA 124a-2)
- Bhlhe22 (basic helix-loop-helix family, member e22)
- Naglu (alpha-N-acetylglucosaminidase (Sanfilippo disease IIIB))
- Rpe65 (retinal pigment epithelium 65)
- Cfh (complement component factor h)
- Casz1 (castor zinc finger 1)
- Hipk1 (homeodomain interacting protein kinase 1)
- Psen1 (presenilin 1)
- Atoh7 (atonal bHLH transcription factor 7)
- Bbs4 (Bardet-Biedl syndrome 4)
- Prdm1 (PR domain containing 1, with ZNF domain)
- Mir182 (microRNA 182)
- Dlx1 (distal-less homeobox 1)
- Foxn4 (forkhead box N4)
- Gnat1 (G protein subunit alpha transducin 1)
- Hcn1 (hyperpolarization activated cyclic nucleotide gated potassium channel 1)
- Dio3 (deiodinase, iodothyronine type III)
- Rho (rhodopsin)
- Dscam (DS cell adhesion molecule)
- Bsg (basigin)
- Arl6 (ADP-ribosylation factor-like 6)
- Gpm6a (glycoprotein m6a)
- Calb1 (calbindin 1)
- Ptprm (protein tyrosine phosphatase receptor type M)
- Ndp (Norrie disease (pseudoglioma) (human))
- Ttc8 (tetratricopeptide repeat domain 8)
- Smarca4 (SWI/SNF related, matrix associated, actin dependent regulator of chromatin, subfamily a, member 4)
- Tgfb2 (transforming growth factor, beta 2)
- Trpm1 (transient receptor potential cation channel, subfamily M, member 1)
- Dll4 (delta like canonical Notch ligand 4)
- Rdh13 (retinol dehydrogenase 13 (all-trans and 9-cis))
- Zhx2 (zinc fingers and homeoboxes 2)
- Irx6 (Iroquois homeobox 6)
- Ccdc66 (coiled-coil domain containing 66)
- Slc4a7 (solute carrier family 4, sodium bicarbonate cotransporter, member 7)
- Sdk2 (sidekick cell adhesion molecule 2)
- Megf11 (multiple EGF-like-domains 11)
- Prom1 (prominin 1)
- Fjx1 (four jointed box 1)
- Bbs10 (Bardet-Biedl syndrome 10)
- Lhx1 (LIM homeobox protein 1)
- Ptf1a (pancreas specific transcription factor, 1a)
- Neurod4 (neurogenic differentiation 4)
- Mir183 (microRNA 183)
- Casp2 (caspase 2)
- Sdk1 (sidekick cell adhesion molecule 1)
- Pde6c (phosphodiesterase 6C, cGMP specific, cone, alpha prime)
- Actl6a (actin-like 6A)
- Rab11fip4 (RAB11 family interacting protein 4 (class II))
- Neurod1 (neurogenic differentiation 1)
- Usp45 (ubiquitin specific petidase 45)
- Mir96 (microRNA 96)
- Cnga3 (cyclic nucleotide gated channel alpha 3)
- Samd7 (sterile alpha motif domain containing 7)
- Rp1 (retinitis pigmentosa 1 (human))
- Ptn (pleiotrophin)
- Atp8a2 (ATPase, aminophospholipid transporter-like, class I, type 8A, member 2)
- Thy1 (thymus cell antigen 1, theta)
